squalene synthase [NAD(P)H] activity
Aspergillus nidulans FGSC A4, Gene Ontology annotations

Catalysis of the reaction: 2 (2E,6E)-farnesyl diphosphate + H+ + NAD(P)H = 2 diphosphate + NAD(P)+ + squalene.

Identifier: GO:0051996
Synonyms: presqualene synthase activity; presqualene-diphosphate synthase activity; squalene synthase activity
Parent terms: is a prenyltransferase activity
Aspect: molecular function
Evidence codes: IBA biological aspect of ancestor; IEA electronic annotation

Genes annotated directly (1):
- erg9 (bifunctional farnesyl-diphosphate farnesyltransferase/squalene synthase): enables, IBA; IEA
